Transcription factor: HOXD4 (homeobox D4)
Species: Homo sapiens
Database: ChEA3 tissue library, cervix
Content: genes co-expressed with the factor in samples of this tissue

Co-expressed genes (300):
AC009336.19, FOXO6, NKX2-1, LRFN1, INPP5J, HPD, SGCA, AL034550.1, RP11-352E6.2, PRRX2, NKX2-8, WNT6, DLX3, CHCHD10, CXXC1, BPIFB4, CACNG3, USP2, OAF, MRPL41, ISM1, MLF2, CTC-554D6.1, CTD-2410N18.5, SYT7,
S1PR5, DNMT3L, CTB-162E12.1, NICOL1, SNCG, SDF2L1, EGLN1P1, RTN4R, CBFA2T3, BPIFA2, RP11-342M3.2, CH507-9B2.2, HOXD11, RP5-1061H20.3, CYCSP6, CTD-2008P7.6, DMAP1, CD70, RTN2, REEP6, RP11-425L10.1, LRRC26, CTXN1, NME4, NXPH4,
GATA5, EMC6, FAM171A2, LDB1, RP11-159J3.1, EFNA2, HOXC4, HSPB7, TMEM160, CALY, SELENOO, RBMXL2, ATAT1, CSAG4, FYN, ALKBH7, SRIP3, ENTPD2, MTND1P15, ATP6V0C, GRINA, RPL18AP15, PAFAH1B3, RTN4RL1, MMP15,
SOX18, RPS16P9, RP11-80H5.5, TRIM6-TRIM34, SP8, RP11-251G23.2, MKRN4P, GJD3, NRGN, HHIPL2, MRPL23, SLC7A5, NPTX1, DPM3, PCYOX1L, GAMT, AC003006.7, TRIM3, SERPINH1, RPRM, HRCT1, FZD2, AC009065.1, ZGLP1, RPLP2P1,
IGSF8, DRD4, RHOV, PLIN4, NIPSNAP1, LMAN2, URGCP-MRPS24, PRR7, PNKD, SIGMAR1, CCNO, LY6E, GSTA3, PAGE1, RNASEK, ROR2, TLE2, ROGDI, NHLH1, FOXL2, RP11-529A4.4, SYCE3, ABCC11, ECH1, GIP,
PLPPR2, SORCS2, BSG, CTC-435M10.3, FAM234A, RP11-174O3.1, RPL36, POLRMTP1, AC009299.5, MAMLD1, SNX19P3, NPFF, NOC2LP1, PVRIG2P, NKD2, CH507-9B2.4, GALR3, DNMT3B, SLC25A1, CLPTM1, ADAMTSL5, RP11-317N8.4, RWDD4P2, LAGE3, SOX12,
KIF12, JSRP1, RPL36AP53, RP11-1042B17.1, KLF18, MIR1199, MAPK4, SCN4A, HOMER2P1, NDUFB10, CROCCP1, CTSZ, FAM8A6P, HOXD9, CYB5R3, WBP2, C19orf81, RP11-313M3.1, MT-ND4, GPX4, CTD-2616J11.11, IQSEC2, ERG, PDXP, CRELD2,
CLPP, AC009517.2, ISL2, AC087499.5, FAM229A, SYNGR3, GPER1, RP5-1052I5.2, POLDIP3, CCDC169-SOHLH2, MRPL34, RP11-655B23.1, C1QL4, RP11-419C19.3, DLX1, PPIAP22, DLG4, HOXC6, CCDC116, PPIB, CPLX1, KREMEN2, EVI5L, MAGEA12, TESK1,
PACSIN1, GAS2L2, FAM78A, YJEFN3, ASS1P4, CEBPA, PEBP4, UNC5A, CTU1, HPCA, RP11-114H7.2, RARG, NRARP, RANBP3, MRPS34, YBX1P2, CCDC137, CCDC51, CA11, RP1-169K13.3, MPV17L2, RP11-446E24.4, RBPMS2, C6orf136, BARX1,
PALM, RP11-889L3.4, CXXC5, INAFM1, DLX2, TLX3, RPS26P2, VKORC1, MIF, GADD45GIP1, ACO2, HCN2, RP11-831H9.11, H3P44, CCDC107, ELANE, LGALS3BP, XTBD1P1, RPL24P7, PFDN6, CITED4, OTOF, RP11-48O20.5, AKAP17A, BORCS6,
CBX4, TMEM147, SPDYC, INO80E, GFY, RTN4RL2, MON1A, OR6A2, NECTIN2, HEY2, ESPN, BEX3, ATOH8, IRX3, NR1H3, CAMK2N2, CTD-2134P3.2, RP11-350E12.5, AC098831.4, DISP1, UNK, EXOSC4, CCER2, TUBB8P5, AC005014.5,
G6PC3, P3H2, UCN, IL11RA, GBA2, ATN1, ITPKA, GET3, ORAI1, SYPL2, PTGES3L-AARSD1, CHKB-CPT1B, YIF1B, MTCO2P22, MTND2P13, OTX1, NPY4R2, CTD-2587H24.4, RP11-15K19.2, CACNB2, HECTD3, PRMT7, RS1, SALL4P1, FOXA1
